malate transmembrane transporter activity (GO:0015140)
Drosophila melanogaster, FlyEnrichr library GO Molecular Function 2018

Set type: genes annotated to a Gene Ontology molecular function

Genes (9):
- Bmcp (bmcp)
- CG16736 (uncharacterized protein)
- CG18418 (uncharacterized protein)
- CG1907 (uncharacterized protein)
- CG7514 (uncharacterized protein)
- Dic1 (Dicarboxylate carrier 1)
- Dic2 (Dicarboxylate carrier 2)
- Dic3 (Dicarboxylate carrier 3)
- Dic4 (Dicarboxylate carrier 4)
